# familial hepatic adenoma

Organism: Rattus norvegicus
Source: Alliance of Genome Resources disease annotations
Evidence codes: IEA electronic annotation

A hepatocellular adenoma characterized by highly vascularized liver adenomas that has material basis in homozygous or compound heterozygous mutation in the HNF1A gene on chromosome 12q24.31.

Associated genes (1):
- Hnf1a (HNF1 homeobox A): implicated via orthology, IEA based on HNF1A (Hsa)

Identifier: DOID:0111366
Synonyms: familial hepatic adenomas; familial liver cell adenomas
Parent terms: is a autosomal recessive disease; is a hepatocellular adenoma
